Aplasia/Hypoplasia of the external ear
Homo sapiens, Human Phenotype Ontology gene annotations

The presence of aplasia or developmental hypoplasia of all or part of the external ear.

Identifier: HP:0008772
Synonyms: Absent/small external ear; Absent/underdeveloped external ear
Parent terms: is a Abnormal pinna morphology; is a Aplasia/Hypoplasia of the ear
Child terms with annotated genes: Microtia (201); Anotia (14); Hypoplasia of the ear cartilage (12)

Genes with this phenotype in their diseases (4):
- EDN1 (endothelin 1): Auriculocondylar syndrome (ORPHA:137888, frequent)
- GNAI3 (G protein subunit alpha i3): Auriculocondylar syndrome (ORPHA:137888, frequent)
- OTUD6B (OTU deubiquitinase 6B): Early-onset seizures-distal limb anomalies-facial dysmorphism-global developmental delay syndrome (ORPHA:505237, occasional)
- PLCB4 (phospholipase C beta 4): Auriculocondylar syndrome (ORPHA:137888, frequent)

Further genes annotated to more specific terms (214):
WDR73, GBA1, PDPN, AMER1, TSR2, LETM1, TFAP2A, POLA1, CTCF, CDC45, CTBP1, CRPPA, KIF15, INTU, LUZP1, PBX1, FAAP100, SKIC3, CPLX1, KDM6A, ROR2, ZMYM2, POMT1, RPL9, MEG3,
MED12, HS6ST2, ERI1, AHDC1, FBXO11, PRIM1, RPL17, RPL35A, SKI, HSPG2, RPL15, DHRS3, HEATR3, MSX2, GABRD, FOXI3, MMP23B, HSPA9, FANCB, SMAD4, POC1A, TBX15, DDR2, LAGE3, OSGEP,
HIVEP2, FKRP, WDR4, ACTB, SLC35C1, RPS20, RPL8, GINS3, RIPK4, ADA2, TBX4, ZSCAN10, TPRKB, GMNN, MAN2C1, EDNRA, TCOF1, NIN, POLR1B, RSPO2, NELFA, SALL1, EIF5A, HECTD4, TP63,
SIM1, RPL27, CASZ1, LMBRD1, ITGA6, PIK3CA, POLR1A, FGFR2, PIGN, DDX3X, SEMA3E, MAP1B, FGFR3, RPL26, SF3B2, NUP133, RPL18, FREM2, KCTD1, GRIP1, PCNT, RAB34, RPS7, NSD2, DACT1,
RBM10, CHD5, UBE4B, TAF4, RPS19, HOXA13, POLR1D, LAS1L, HDAC8, COG1, WNT3, CACHD1, ATRX, GATA1, KCNAB2, DONSON, WBP4, EYA1, SPEN, FGF3, MCM5, CDC6, POMT2, BMP2, KMT2D,
PIGG, HNRNPK, PRKCZ, YRDC, MAPRE2, SF3B4, TCTN3, SPOP, HYAL2, FIG4, RTL1, B3GLCT, RPS10, PAM16, RPS26, ADNP, RIC1, FBXO22, TWIST1, FGF10, NFIX, FKTN, RPL35, PPP2R3C, DBR1,
CPAP, SETD1A, RPS17, RPS27, RPL31, CHD7, RPS28, RECQL, STAG2, ORC6, RPS29, BPTF, FRAS1, CDT1, GON7, TP53RK, FANCL, ABHD5, EFTUD2, SIAH1, TWIST2, MBD5, SIX1, UBAP2L, ORC1,
POLE, DHODH, RPS24, EIF4A2, DLK1, CD96, RERE, RSPRY1, RPL11, RNU4ATAC, AGA, PLEC, FANCF, HOXA2, B3GAT3, ZNF462, DCHS1, CHST3, POLR1C, UFC1, MED16, RPS15A, LARGE1, ORC4, ITGB4,
UQCRH, RPL5, MAF, PSMD12, SIX5, FAT4, GLI3, PTBP1, PRDM16, NUP107, SLF2, PAK1, PCGF2, LMNA
